Organism: Schizosaccharomyces pombe
Source: PomBase single-locus phenotype annotations

Genes whose perturbation gives this phenotype (2):
- mad2 (mitotic spindle checkpoint protein Mad2): mad2-S92A (amino_acid_mutation, Not assayed or wild type, Co-immunoprecipitation experiment) PMID:26882497
- mad3 (mitotic spindle checkpoint protein Mad3): mad3-C9A (amino_acid_mutation, Not assayed or wild type, Co-immunoprecipitation experiment) PMID:26882497

Phenotype: decreased duration of protein-protein interaction
A molecular function phenotype in which the binding of one protein to another occurs for a shorter time than normal. The relevant proteins may include the one encoded by the mutated gene, or may both be encoded by different genes.
Identifier: FYPO:0005785
Synonyms: decreased duration of protein binding; reduced duration of protein-protein interaction
Parent terms: is a abnormal protein-protein interaction
Child terms with annotated genes: decreased extent and duration of protein-protein interaction (1)
